HuBMAP ASCT+B Annotations
Organism: Homo sapiens
Source: Harmonizome
Anatomical structure and cell type biomarker annotations from the HuBMAP ASCT+B tables

Lymph node_CT1_T Cell: CD3D, CD4, CD8A
Brain_CT2_Inh L3-5 PVALB ISG20: SV2C
Large intestine_CT1_T reg: CD19, CD4, FOXP3
Brain_CT2_Midi 442: CASR, NPSR1, TSPAN12
Brain_CT2_Inh L3-6 VIP ZIM2-AS1: CXCL14, PENK
Brain_CT2_Splat 352: EBF3, GATA3, LHX1
Brain_CT2_Splat 344: DOCK8, EBF3
Brain_CT2_CGE 282: ADAM33
Kidney_CT1_Connecting Tubule Principal Cell: AQP2, AQP3, FXYD4, SCNN1G
Peripheral nervous system_CT2_schwann cell: GFAP, MBP, MPZ, SOX10
Brain_CT2_Inh L3-5 SST CDH3: FREM1, NPNT, QRFPR
Brain_CT2_Splat 340: LHX9, ONECUT1
Brain_CT2_Thex 457: FAM163A
Brain_CT2_Inh L1-2 VIP EXPH5: SCTR, ST18
Brain_CT2_Inh L5-6 VIP COL4A3: ABI3BP, KCTD12, PARD3B
Lymph node_CT1_B Cell: CD19, HLA-DRA, KRT20, MS4A1
Brain_CT2_Exc L6 FEZF2 KLK7: MDFIC
Liver_CT1_CD8+ Liver-Resident Memory T cell: CCR7, CXCR3, CXCR6, KLF2, S1PR1, SELL
Brain_CT2_MSN 209: DRD1, SH3RF2
Brain_CT2_MSN 208: PENK, SH3RF2
Lymph node_CT1_Plasma Cell: CD27, CD38, IRF4, KRT20, PRDM1, SDC1
Brain_CT2_EMSN 224: ALK, FOXP2, RXFP1, TACR1
Small intestine_CT1_DC: IL3RA
Brain_CT2_Amex 407: LHX9, PAPPA2
Brain_CT2_ULIT 122: PDGFD
Brain_CT2_Splat 361: GATA3, SIX3, TAC1
Eye_CT3_OFF Bipolar cell: HCN1
Brain_CT2_Astro 62: APOE, TNC
Large intestine_CT1_capillary endothelium: CD34, CD36, PECAM1
Brain_CT2_Astro 55: FGFR3, HPSE2, WIF1
